Set: pax2
Organism: Homo sapiens
Source: Harmonizome dataset GeneRIF Biological Term Annotations
Set type: biological term
Association: gene-biological term associations from literature-supported statements describing functions of genes
Measurement: association by literature curation
paired box 2. PAX2 encodes paired box gene 2, one of many human homologues of the Drosophila melanogaster gene prd. The central feature of this transcription factor gene family is the conserved DNA-binding paired box domain. PAX2 is believed to be a target of transcriptional supression by the tumor suppressor gene WT1. Mutations within PAX2 have been shown to result in optic nerve colobomas and renal hypoplasia. Alternative splicing of this gene results in multiple transcript variants. [provided by RefSeq, Dec 2014] (NCBI Entrez Gene Database, 5076)

Genes (33):
PITX2 NUPR1 AR AGT INHBA JUN PROM1 TLR2 HNF1B EP300 CCND1 NAPSA VHL EPAS1 TP53 HAVCR1 INHA LOC647859 ADAM10 DEFB1 PAX8 EGLN3 PTEN MSLN FOS
MIR1225 PAX2 MIR1915 MKI67 WNT5A SFRP2 MOK ATOH1
